Organism: Homo sapiens
Source: DoRothEA, low-confidence levels D and E
Confidence scale: A (highest, curated) to E (lowest, predicted from motifs or co-expression)

Confidence E, negative mode of regulation (115):
AKIRIN1 ANXA7 ARC ARF6 ARRDC4 ATXN1L B3GNT5 BAG3 BCL3 BCOR BHLHE40 BTG2 BTG3 BZW1 CCDC47 CCL2 CHAMP1 CHMP1B CHSY1 CSGALNACT2 CSNK1A1 CSRNP1 DDX18 DDX21 DDX3X
DNTTIP2 EGFR EGR1 EID2 EIF1 EIF4H EMP1 ERCC5 ETF1 ETS2 ETV3 FAM43A FGFR1 FILIP1L FOSB FOSL1 FOSL2 FOXP3 G3BP2 GDPD3 GNG10 HIF1A HNRNPA0 HNRNPH2 ICAM1
IER2 IL6 IRF1 IRF2BPL ITPRIPL2 JUNB KCTD10 KCTD20 KLF11 KLF9 KLHL15 LONRF3 MAFF MAPK1IP1L MAT2A MCMBP MIDN MYC NAF1 NOCT P2RY2 PCYT2 PIGA PIM1 POLR1F
PPP1R15B PPP1R8 PTP4A1 RBM12 REL REV3L RGS16 RHOB RHOU RNF139 SBDS SERTAD1 SERTAD3 SLC19A2 SLC22A4 SLC25A25 SLC25A44 SNAI1 SOCS3 SOX7 SPTY2D1 STMN1 TCP1 TES TFRC
TGFB1 THBD THBS1 TIPRL TMEM70 TNFRSF10D TRIB1 TXNRD1 UBE2J1 VAPA YRDC YWHAG ZBTB21 ZC3H12A ZNF689

Confidence E, positive mode of regulation (4):
CDKN1A, ITGAD, PTGS1, SERPINE1

Transcription factor: KLF10 (KLF transcription factor 10)
